GO term: deoxyribonucleotide catabolic process
Species: Bos taurus
Database: Gene Ontology annotations
Description: The chemical reactions and pathways resulting in the breakdown of a deoxyribonucleotide, a compound consisting of deoxyribonucleoside (a base linked to a deoxyribose sugar) esterified with a phosphate group at either the 3' or 5'-hydroxyl group of the sugar.
Identifier: GO:0009264
Synonyms: deoxyribonucleotide breakdown; deoxyribonucleotide catabolism; deoxyribonucleotide degradation
Parent terms: is a catabolic process; is a deoxyribonucleotide metabolic process
Aspect: biological process
Evidence codes: IEA electronic annotation; ISS sequence or structural similarity

Genes annotated directly (4):
- DERA (deoxyribose-phosphate aldolase): involved in, IEA
- NT5C (5', 3'-nucleotidase, cytosolic): involved in, IEA
- SAMHD1 (SAM and HD domain containing deoxynucleoside triphosphate triphosphohydrolase 1): involved in, ISS
- NT5M (5',3'-nucleotidase, mitochondrial): involved in, IEA
